Organism: Homo sapiens
Source: Harmonizome dataset Pathway Commons Protein-Protein Interactions
Set type: interacting protein
Association: protein-protein associations from low-throughput or high-throughput protein-protein interaction data
Measurement: association by data aggregation

Genes (11):
LAMA1 FPR1 NFKB1 COL4A1 COL4A3 RELA SELENOS COL4A4 COL4A2 NFKB2 HNF4A

Gene set: SAA1
serum amyloid A1. This gene encodes a member of the serum amyloid A family of apolipoproteins. The encoded protein is a major acute phase protein that is highly expressed in response to inflammation and tissue injury. This protein also plays an important role in HDL metabolism and cholesterol homeostasis. High levels of this protein are associated with chronic inflammatory diseases including atherosclerosis, rheumatoid arthritis, Alzheimer's disease and Crohn's disease. This protein may also be a potential biomarker for certain tumors. Alternate splicing results in multiple transcript variants that encode the same protein. A pseudogene of this gene is found on chromosome 11.[provided by RefSeq, Jun 2012] (NCBI Entrez Gene Database, 6288)
Link: http://www.ncbi.nlm.nih.gov/gene/6288
